Organism: Homo sapiens
Source: Gene Ontology annotations
Aspect: biological process
Evidence codes: ISS sequence or structural similarity

Genes annotated directly (1):
- AGRN (agrin): involved in, ISS

GO term: positive regulation of synaptic assembly at neuromuscular junction
Any process that activates or increases the frequency, rate or extent of synaptic assembly at neuromuscular junction.
Identifier: GO:0045887
Synonyms: up regulation of synaptic growth at neuromuscular junction; up-regulation of synaptic growth at neuromuscular junction; upregulation of synaptic growth at neuromuscular junction
Parent terms: is a regulation of synaptic assembly at neuromuscular junction; is a positive regulation of developmental growth; is a positive regulation of synapse assembly; is a positive regulation of neuromuscular junction development
Regulates: positively regulates synaptic assembly at neuromuscular junction
